# ZNF728 (zinc finger protein 728)

Organism: Homo sapiens
Source: ChEA3 tissue library, pancreas
Content: genes co-expressed with the factor in samples of this tissue

Co-expressed genes (300):
HIGD1AP14, CTB-50E14.5, MSTN, HNRNPA1P7, RP11-117N2.2, SLC25A15P2, SPHAR, PIGPP2, RP11-58H15.3, RP11-32B5.2, RP11-101E19.8, RP11-162I7.2, GPATCH11P1, RP11-1082L8.1, RP5-1053E7.3, RP11-10F11.2, SLC25A6P3, RP11-57B24.2, RP11-760D2.4, RP11-293D9.2, RP11-47G4.1, ZNF736P6Y, RPL23AP78, RP11-791G16.4, ZNF736P5Y,
CHCHD3P3, RP11-182N22.7, ZNF735, CTD-2119L1.1, PIGPP3, RP11-341D18.6, RP11-361A23.2, ZNF725P, AC013429.4, RP11-665C16.1, NIFKP2, IL2, RP11-88E18.1, RP11-225N10.3, KLHL2P1, ZFRP1, RPL21P129, FCF1P5, FAM8A3P, CTB-88F18.2, RPL21P47, PTTG1P1, CTD-2116N17.1, OR10AE1P, CLIC1P1,
RP3-472M2.2, ADH5P2, ST13P15, RP5-837M10.1, RP1-319M7.2, RPL23AP50, RPL21P109, YBX1P3, RP11-557F20.2, RP11-62E14.2, CTB-1I21.2, UBE2CP1, RPL21P75, CNOT7P2, FKBP4P6, METTL15P3, RP11-175B9.3, ZNF679, RP11-813P10.2, RNASE8, RP4-607J2.1, RP11-569A2.2, RAP1AP, RP13-346H10.2, AL356289.1,
RP11-953B20.2, RP11-214J9.1, FAM220BP, RP11-81H14.3, MAGOH2P, RP11-372K20.1, RP5-1021I20.4, ELK2BP, ST13P21, AC002519.6, RP1-101G11.2, CTD-2015H6.2, CTD-2272G21.2, BEND3P2, TPT1P14, PRELID3BP10, CTD-2122P11.1, RP11-317B3.2, RP11-136C24.1, HNRNPA1P66, ST13P16, EEF1A1P5, RP11-58A17.2, NPM1P32, PDLIM1P1,
SMARCE1P2, MAPK6P2, RPS26P3, RP1-102G20.4, RP11-454P7.1, CTC-250P20.1, RP4-792G4.3, RP11-274J15.2, RP11-365D23.4, BTBD10P1, RP11-204C16.4, IPO7P1, GAPDHP76, CTD-3018O17.6, RP11-629O4.1, RPS4XP18, RPL29P33, RP11-56H16.1, RP11-203L2.3, RP11-959F10.5, RP3-355L5.3, CTD-2571L23.9, XXBAC-B562F10.12, ENPP7P12, AC027612.1,
RP11-73M18.11, CDC42P2, RAP1BP3, BTBD10P2, YWHAZP7, RP1-281H8.3, HNRNPA1P57, RPL23AP18, SLC2A3P4, TMED11P, ZNF479, GDI2P1, RPL21P106, NPM1P27, ATP5PBP1, RPL21P110, RPL23AP73, RP3-509I19.1, VDAC2P1, RP5-933K21.2, PDE7B, AC007318.5, POM121L14P, AC010412.1, AC022405.1,
ADH5P3, RP11-19G24.1, RP11-11C20.1, LARP1P1, RP11-760D2.13, RP11-177C12.4, CTAGE15, KRASP1, GLULP4, PCDHGC5, HERC2P10, TLK1P1, RP11-325E14.2, RP11-423F24.3, RP11-112N19.1, RPS27AP2, RPL21P103, RP11-444J21.2, RPL21P66, RPL7P45, CDC42P5, STPG2, ADH5P4, ST13P13, BNIP3P25,
RBMXP1, PDXDC2P, RPL21P136, ADAM7, RP11-430C7.2, GGTLC2, NPM1P10, HNRNPCP10, RP3-399J4.1, ACSM6, SPATA2P1, CTAGE14P, RPL23AP95, RPS6P22, VPS26AP1, RPL21P71, RP11-536C10.12, RPL23AP52, KRT8P25, FTH1P20, KRT8P28, ZNF676, RP11-73B8.1, CROCCP5, RP11-536C10.1,
ZNF43, TOMM20P1, RP11-355K23B.1, EEF1A1P29, NIFKP6, HSPD1P8, CHCHD3P1, EFCAB10, ADGRE4P, RPL23AP31, HS6ST1P1, TAS1R1, RPL29P22, RGPD4, MTND2P32, AC002069.6, ST13P20, ST13P19, TTC23L, AC006445.7, RP11-432N13.2, RPL35P9, RPL7P58, PALM2AKAP2, TFAMP1,
SF3A3P1, RP3-347M6.2, CYP4F60P, POU4F2, NFYAP1, RP11-9D8.1, RP4-814D15.1, ST13P10, RP11-340I6.6, PRDM5, RPL21P134, HCRTR1, CTD-2244C20.1, RP11-262D11.2, TNPO1P3, RP11-420A21.1, RPL23AP38, RP11-760D2.7, BCLAF1P2, ACTG1P18, WDR17, RP11-432B6.3, AC091492.2, ZNF355P, RP11-1042B17.1,
CYCSP23, H2BP1, SINHCAFP1, RPL7P25, AC013474.4, RP11-566K19.8, CTD-2285G11.1, RP11-69M1.3, PABPC1P2, RPL21P126, RP11-641A6.5, ATP5F1CP1, EMILIN3, RP11-129H15.4, AC092835.2, HNRNPA1P71, GRAMD4P7, RP3-522P13.1, AC073610.5, TRDMT1, YWHAEP5, THAP12P9, CTD-2313J17.3, CLDN20, RP4-604A21.1,
RPL7P16, C6orf163, ZNF737, RPS26P47, RP11-254A17.1, CCDC172, RP11-173A6.2, ZNF208, MTCYBP14, TOMM20P4, RP11-539G18.1, HNRNPCL1, RPL21P43, HNRNPA1P5, ZNF91, RPL21P33, RPL21P42, RP11-136C24.3, RPL5P26, MORF4L1P5, HNRNPKP2, THAP10, RPL7P50, RPS7P15, SYNJ2BP-COX16
